type B pancreatic cell development
Danio rerio, FishEnrichr library Phenotype GeneRIF Predicted zscore

Set type: genes predicted for the term from their co-expression with genes already linked to it

Genes (50):
fosab, lgr4, nkx6-2, loxl3b, spry4, egr2b, ghrl, mmp11b, casr, olig2, gadd45ba, mmp14b, gna12a, erbb3a, wnt9a, zeb2a, tgfb1a, hapln1a, mnx1, vat1, sox10, dlx1a, vipr2, slc20a1b, rgs4,
serpine1, bcl2a, nes, fosl2, crispld2, fev, sox9a, ghsra, prkd1, egr1, ntn1a, gal, mkxa, bhlhe40, bhlha15, slit3, lgals2a, socs3a, six6b, vegfaa, tnr, bag3, jdp2b, egfra, pax6b
